Organism: Homo sapiens
Source: Gene Ontology annotations
Aspect: biological process
Evidence codes: IEA electronic annotation

Genes annotated directly (3):
- ITGB3 (integrin subunit beta 3): involved in, IEA
- RDX (radixin): involved in, IEA
- ZDHHC2 (zDHHC palmitoyltransferase 2): involved in, IEA

GO term: regulation of postsynaptic neurotransmitter receptor diffusion trapping
Any process that modulates the frequency, rate or extent of postsynaptic neurotransmitter receptor diffusion trapping.
Identifier: GO:0150054
Parent terms: is a regulation of cellular localization; is a regulation of biological quality; is a regulation of receptor localization to synapse
Regulates: regulates postsynaptic neurotransmitter receptor diffusion trapping
